cardioblast differentiation (GO:0010002)
Drosophila melanogaster, FlyEnrichr library GO Biological Process GeneRIF Predicted zscore

Set type: genes predicted for the term from their co-expression with genes already linked to it

Genes (25):
- Prp19 (Pre-RNA processing factor 19)
- Bub3 (Bub3)
- hpo (hippo)
- Su(var)3-9 (Suppressor of variegation 3-9)
- mof (males absent on the first)
- Cbp80 (cap binding protein 80)
- sti (sticky)
- tgo (tango)
- HDAC1 (Histone deacetylase 1)
- Chro (Chromator)
- Ced-12 (Ced-12)
- FLASH (FLICE-associated huge protein)
- BubR1 (Bub1-related kinase)
- cos (costa)
- Notum (notum)
- Traf4 (TNF-receptor-associated factor 4)
- Git (G protein-coupled receptor kinase interacting ArfGAP)
- Gen (XPG-like endonuclease)
- HDAC3 (Histone deacetylase 3)
- pins (partner of inscuteable)
- Ino80 (INO80 complex subunit)
- pea (peanuts)
- fu (fused)
- thoc5 (thoc5)
- smo (smoothened)
